Organism: Schizosaccharomyces pombe
Source: Gene Ontology annotations
Aspect: biological process
Evidence codes: IEA electronic annotation

Genes annotated directly (1):
- moe1 (translation initiation factor eIF3d): involved in, IEA

GO term: cap-dependent translational initiation
The process where the cap structure, composed of a 7- methylguanosine (m7G) group and associated cap-binding proteins, located at the 5' end of an mRNA molecule, which serves as a molecular tag that marks the spot where the 40S ribosomal subunit, is recruited and will then scan in a 5' to 3' direction until an AUG codon is encountered in an appropriate sequence context to initiate mRNA translation.
Identifier: GO:0002191
Parent terms: is a cytoplasmic translational initiation
